# PMC5244546-13059 2016 1137 MOESM3 ESM.xlsx-1 5-Fold-down-gene Name

Organism: Homo sapiens
Source: Enrichr library Rummagene signatures
Set type: gene sets mined from supplementary tables of open-access papers
Resource: https://rummagene.com/

Labelled down (23):
- ADCY9 (adenylate cyclase 9)
- B3GAT1 (beta-1,3-glucuronyltransferase 1)
- BCL11B (BCL11 transcription factor B)
- BEND2 (BEN domain containing 2)
- CCL5 (C-C motif chemokine ligand 5)
- CD8A (CD8 subunit alpha)
- CHSY3 (chondroitin sulfate synthase 3)
- CX3CR1 (C-X3-C motif chemokine receptor 1)
- FCN1 (ficolin 1)
- FCN2 (ficolin 2)
- LINGO2 (leucine rich repeat and Ig domain containing 2)
- MME (membrane metalloendopeptidase)
- MNDA (myeloid cell nuclear differentiation antigen)
- MNMIP1 (manchette microtubule inner protein 1)
- MPIG6B (megakaryocyte and platelet inhibitory receptor G6b)
- MTURN (maturin, neural progenitor differentiation regulator homolog)
- MYO3B (myosin IIIB)
- NRGN (neurogranin)
- PYHIN1 (pyrin and HIN domain family member 1)
- SAMD3 (sterile alpha motif domain containing 3)
- STXBP5L (syntaxin binding protein 5L)
- TGFBR3 (transforming growth factor beta receptor 3)
- ZNF683 (zinc finger protein 683)

Study: PMC5244546
